Glial cells, Vagal Sensory Neurons
Mus musculus, singleCellBase

Subtypes: Satellite glial cells
Papers: Genetic Identification of Vagal Sensory Neurons That Control Feeding
Tissue: Vagal Sensory Neurons

Markers, PMID 31730854 (4):
Apoe, Dbi, Fabp7, Plp1

Markers, PMID 31730854 (4):
- Apoe (apolipoprotein E)
- Dbi (diazepam binding inhibitor)
- Fabp7 (fatty acid binding protein 7, brain)
- Plp1 (proteolipid protein (myelin) 1)
